WAY-324345
Homo sapiens, Probes & Drugs

Targets (12):
- NFKB1 (nuclear factor kappa B subunit 1): biochemical pActivity 5.23
- KMT2A (lysine methyltransferase 2A): biochemical pActivity 4.5
- RORC (RAR related orphan receptor C): biochemical pActivity 5.3
- MAPT (microtubule associated protein tau): biochemical pActivity 5.5
- RELA (RELA proto-oncogene, NF-kB subunit): biochemical pActivity 5.23
- TGR: biochemical pActivity 4.4
- NFKB2 (nuclear factor kappa B subunit 2): biochemical pActivity 5.23
- RAB9A (RAB9A, member RAS oncogene family): biochemical pActivity 5.4
- MEN1 (menin 1): biochemical pActivity 4.5
- NPC1 (NPC intracellular cholesterol transporter 1): biochemical pActivity 5.5
- TP53 (tumor protein p53): biochemical pActivity 5.1
- SMN1 (survival of motor neuron 1, telomeric): biochemical pActivity 4.85
